# chlorotrianisene

Organism: Homo sapiens
Source: DSigDB
Evidence: PubChem bioassay activity

Targets (6):
- AR (androgen receptor): AR Potency (uM) 57.4177 uM; Potency 61.1306 uM
- CYP19A1 (cytochrome P450 family 19 subfamily A member 1): Potency 8.591 uM; Potency 12.1972 uM
- ESR1 (estrogen receptor 1): Ratio Potency (uM) 0.508881 uM; Potency 1.2301 uM; Ratio Potency (uM) 1.32192 uM; Potency 1.5089 uM
- NPSR1 (neuropeptide S receptor 1): Potency 7.9433 uM
- NR1H4 (nuclear receptor subfamily 1 group H member 4)
- NR3C1 (nuclear receptor subfamily 3 group C member 1)
